Organism: Macaca mulatta
Source: Gene Ontology annotations
Aspect: biological process
Evidence codes: IBA biological aspect of ancestor; IEA electronic annotation

Genes annotated directly (5):
- TRPC5 (transient receptor potential cation channel subfamily C member 5): involved in, IEA
- XKR7 (XK related 7): involved in, IBA
- XKR4 (XK related 4): involved in, IBA
- XKR8 (XK related 8): involved in, IBA; IEA
- PLSCR2 (phospholipid scramblase 2): involved in, IBA

GO term: phosphatidylserine exposure on apoptotic cell surface
A phospholipid scrambling process that results in the appearance of phosphatidylserine on the outer leaflet of the plasma membrane of an apoptotic cell, which acts as an 'eat-me' signal for engulfing cells. Phosphatidylserine is exposed on the apoptotic cell surface by a phospholipid scramblase activity.
Identifier: GO:0070782
Synonyms: externalization of phosphatidylserine
Parent terms: is a plasma membrane phospholipid scrambling; part of execution phase of apoptosis
